Gene list: PMC7479515-mmc8.xlsx-ST-RELA-variable-Unnamed 6 RELA
Species: Homo sapiens
Database: Enrichr library Rummagene transcription factors
Study: PMC7479515
Set type: gene sets mined from supplementary tables of open-access papers
Resource: https://rummagene.com/

Genes (69):
MUC4, VASN, ECEL1, CD248, VCAM1, CD74, EFNA1, NR4A1, MOXD1, SGK1, SRPK3, ABCB1, FKBP2, SERPINH1, MFAP2, CHST3, EPHA2, PTP4A3, GPX3, PLSCR3, TM4SF1, COL6A1, COL6A3, DLK1, UCHL1,
GRK5, CYP11A1, LRRC17, OGN, AHR, L1CAM, EGFL7, COL6A2, MAP4K2, TNFAIP8, ASIC1, CD72, LUM, WNT11, SCG5, EDN2, SMPD2, HSPA1A, RPS6KB2, LTBP1, TGFBI, NFATC4, COL5A1, SSTR2, TUBA1C,
POLR2C, ALDH3B1, GSTP1, SERPING1, CASR, COL1A2, COL18A1, TNFAIP2, BAD, BACE2, ADAM15, COL1A1, TNFRSF18, ACHE, CYP2W1, EPOR, DCN, ACP3, PDE4B
